# adult fruitless aSP4 (male) neuron

Organism: Drosophila melanogaster
Source: Alliance of Genome Resources curated wild-type expression

Adult male fruitless-expressing neuron with its cell body in the anterior superior protocerebrum (Yu et al., 2010). It is intrinsic to the lateral protocerebral complex (Yu et al., 2010). The female equivalent of this cell does not have extensive arbors in the ring structure (Yu et al., 2010). There is one of these cells per hemisphere (Yu et al., 2010). It is also a dopaminergic cell of the PAL cluster (Xie et al., 2018).

Genes expressed here (3):
- ple (pale): (adult stage, in situ reporter) PMID:20832315; (adult stage, in situ reporter) PMID:24440391
- fru (fruitless): (adult stage, immunohistochemistry) PMID:24440391; (adult stage, in situ reporter) PMID:24440391
- CtsL1 (Cathepsin L1): (adult stage, in situ reporter) PMID:20832315

Identifier: FBbt:00110555
Synonyms: male aSP4 neuron
Parent terms: is a adult fruitless aSP4 neuron; part of male organism
